Organism: Mus musculus
Source: PathWhiz, Enrichment Map gene sets
Note: members projected from human orthologs

Genes (25):
- Adra1a (adrenergic receptor, alpha 1a)
- Atp1a1 (ATPase, Na+/K+ transporting, alpha 1 polypeptide)
- Atp1a2 (ATPase, Na+/K+ transporting, alpha 2 polypeptide)
- Atp1a3 (ATPase, Na+/K+ transporting, alpha 3 polypeptide)
- Atp1b1 (ATPase, Na+/K+ transporting, beta 1 polypeptide)
- Atp1b2 (ATPase, Na+/K+ transporting, beta 2 polypeptide)
- Atp1b3 (ATPase, Na+/K+ transporting, beta 3 polypeptide)
- Cacna1a (calcium channel, voltage-dependent, P/Q type, alpha 1A subunit)
- Cacna2d2 (calcium channel, voltage-dependent, alpha 2/delta subunit 2)
- Cacnb1 (calcium channel, voltage-dependent, beta 1 subunit)
- Chrna4 (cholinergic receptor, nicotinic, alpha polypeptide 4)
- Chrnb2 (cholinergic receptor nicotinic beta 2 subunit)
- Drd1 (dopamine receptor D1)
- Grin1 (glutamate receptor, ionotropic, NMDA1 (zeta 1))
- Grin2a (glutamate receptor, ionotropic, NMDA2A (epsilon 1))
- Htr1a (5-hydroxytryptamine (serotonin) receptor 1A)
- Kcnd2 (potassium voltage-gated channel, Shal-related family, member 2)
- Oprm1 (opioid receptor, mu 1)
- Pcsk2 (proprotein convertase subtilisin/kexin type 2)
- Pomc (pro-opiomelanocortin-alpha)
- Scn10a (sodium channel, voltage-gated, type X, alpha)
- Scn1b (sodium channel, voltage-gated, type I, beta)
- Slc6a2 (solute carrier family 6 (neurotransmitter transporter, noradrenalin), member 2)
- Slc6a3 (solute carrier family 6 (neurotransmitter transporter, dopamine), member 3)
- Slc6a4 (solute carrier family 6 (neurotransmitter transporter, serotonin), member 4)

Pathway: Sufentanil Action Pathway
Identifier: PW000423
